Compound: nitrazepam
Species: Homo sapiens
Database: DSigDB
Evidence: ChEMBL activity

Targets (1):
- HPGD (15-hydroxyprostaglandin dehydrogenase): Potency 25118.9 nM
